Gpalpp1
Mus musculus, miEAA, miRTarBase mature

microRNAs (9):
mmu-miR-1195, mmu-miR-24-3p, mmu-miR-3089-5p, mmu-miR-3106-5p, mmu-miR-344d-3p, mmu-miR-344e-3p, mmu-miR-410-3p, mmu-miR-546, mmu-miR-664-3p
